Organism: Candida albicans SC5314
Source: Candida Genome Database phenotype annotations

Genes whose perturbation gives this phenotype (19):
- AFT2 (Aft2p): null, homozygous diploid, classical genetics PMID:23626810
- CAALFM_C602350CA (pseudouridine synthase): null, homozygous diploid, classical genetics, Fluxion Bioflux 200, equipped with a microscope, was used for adherence analysis allowing a constant PMID:23572557
- ALS1 (adhesin factor ALS1): overexpression, heterozygous diploid, classical genetics, 125% increase in adherence to endothelial cells PMID:11967069
- PGA59 (Pga59p): overexpression, heterozygous diploid, classical genetics PMID:25502890
- RLM1 (Rlm1p): null, homozygous diploid, classical genetics, lactate-grown cells PMID:29896184
- ALS5 (Als5p): null, homozygous diploid, classical genetics, adhesion to human vascular endothelial cell monolayers and b PMID:17654269
- IFF4 (Iff4p): overexpression, heterozygous diploid, classical genetics, adhesion to plastic and to human epithelial cells PMID:18178776
- ALS6 (Als6p): null, homozygous diploid, classical genetics, adhesion to human vascular endothelial cell monolayers and b PMID:17654269
- GSC1 (1,3-beta-glucan synthase): unspecified, homozygous diploid, classical genetics, adhesion to plastic PMID:18180350
- ALS7 (Als7p): null, homozygous diploid, classical genetics, adhesion to human vascular endothelial cell monolayers and b PMID:17654269
- YWP1 (Ywp1p): null, heterozygous diploid, classical genetics, phenotype is intermediate between that of wild type and the homozygous null mutant PMID:15870471; null, homozygous diploid, classical genetics, adhesion to polystyrene PMID:15870471
- SAP9 (aspartyl protease): null, homozygous diploid, classical genetics, adhesion to human buccal epithelial cells PMID:16269404
- RFX2 (Rfx2p): null, homozygous diploid, classical genetics, adhesion to human buccal epithelial cells PMID:19252121
- GAP1 (Gap1p): null, homozygous diploid, classical genetics, Fluxion Bioflux 200, equipped with a microscope, was used for adherence analysis allowing a constant PMID:23572557
- PGA13 (Pga13p): null, homozygous diploid, classical genetics PMID:22343036
- SAP2 (Sap2p): null, heterozygous diploid, classical genetics, adhesion to human umbilical vein endothelial cells PMID:9596782
- SET6 (Set6p): null, homozygous diploid, classical genetics, Fluxion Bioflux 200, equipped with a microscope, was used for adherence analysis allowing a constant PMID:23572557
- SFP1 (zinc-coordinating transcription factor): null, homozygous diploid, classical genetics PMID:26087243
- PGA22 (Pga22p): null, homozygous diploid, classical genetics PMID:25502890; overexpression, heterozygous diploid, classical genetics PMID:25502890

Phenotype: adhesion: increased
Adherence to a substrate in the environment or in a host.
